Organism: Macaca mulatta
Source: Gene Ontology annotations
Aspect: biological process
Evidence codes: IEA electronic annotation; ISS sequence or structural similarity

Genes annotated directly (1):
- TGFB1 (transforming growth factor beta 1): involved in, IEA; ISS

Genes annotated directly: involved in, IEA (27):
AKT1, IPO5, PIK3R1, HCLS1, PIK3R2, ZPR1, BAG3, EP300, UBR5, TPR, TARDBP, RBM22, ZC3H12A, PRKCD, MAVS, HDAC3, PRKD1, ECT2, HYAL2, JUP, CHP2, PTPN22, CDH1, LEP, FLNA,
TRIM28, DMAP1

GO term: positive regulation of protein import into nucleus
Any process that activates or increases the frequency, rate or extent of movement of proteins from the cytoplasm into the nucleus.
Identifier: GO:0042307
Synonyms: positive regulation of protein import into cell nucleus; positive regulation of protein transport from cytoplasm to nucleus; positive regulation of protein-nucleus import; up regulation of protein import into nucleus; up-regulation of protein import into nucleus; upregulation of protein import into nucleus
Parent terms: is a regulation of protein import into nucleus; is a positive regulation of nucleocytoplasmic transport; is a positive regulation of intracellular protein transport; is a positive regulation of protein localization to nucleus
Regulates: positively regulates protein import into nucleus
